# purine nucleobase transmembrane transport

Organism: Rattus norvegicus
Source: Gene Ontology annotations
Aspect: biological process
Evidence codes: IEA electronic annotation; ISO sequence orthology; ISS sequence or structural similarity

The process in which a purine nucleobase is transported across a membrane.

Genes annotated directly (7):
- Aqp9 (aquaporin 9): involved in, IEA
- Slc28a1 (solute carrier family 28 member 1): involved in, IEA
- Slc28a2 (solute carrier family 28 member 2): involved in, ISO
- Slc28a3 (solute carrier family 28 member 3): involved in, IEA
- Slc29a1 (solute carrier family 29 member 1): involved in, ISS; IEA; ISO
- Slc29a2 (solute carrier family 29 member 2): involved in, ISS; ISO
- Slc29a3 (solute carrier family 29 member 3): involved in, ISS; ISO

Further genes annotated to more specific terms (1):
Slc43a3

Identifier: GO:1904823
Parent terms: is a purine nucleobase transport; is a purine-containing compound transmembrane transport
Child terms with annotated genes: guanine transmembrane transport (4)
